Kinome_1062
Homo sapiens, DSigDB

Evidence: kinase inhibitor profiling, Roche panel

Targets (1):
- ROCK2 (Rho associated coiled-coil containing protein kinase 2): Ki 2.51189 nM
